Organism: Homo sapiens
Source: Harmonizome dataset GO Biological Process Annotations
Set type: biological process
Association: gene-biological process associations from curated gene annotations
Measurement: association by literature curation

Genes (3):
SHH, SMO, STK36

Gene list: positive regulation of hh target transcription factor activity
Any process that increases the activity of a transcription factor that activates transcription of Hedgehog-target genes in response to Smoothened signaling. In Drosophila, Cubitus interruptus (Ci) is the only identified transcription factor so far in the Hedgehog signaling pathway. In vertebrates, members of the Gli protein family are activated in this way. Activation of the Gli/Ci transcription factor is distinct from its stabilization, when proteolytic cleavage is inhibited. (Gene Ontology, GO_0007228)
Link: http://amigo.geneontology.org/amigo/term/GO:0007228
